Critical illness myopathy
Homo sapiens, DisGeNET, all sources

UMLS: C1135188
Class: Disease or Syndrome

Score below 0.1, mostly text-mined (8):
- BGLAP (bone gamma-carboxyglutamate protein)
- CEACAM1 (CEA cell adhesion molecule 1)
- MYOD1 (myogenic differentiation 1)
- PRKAA1 (protein kinase AMP-activated catalytic subunit alpha 1)
- PRKAA2 (protein kinase AMP-activated catalytic subunit alpha 2)
- PRKAB1 (protein kinase AMP-activated non-catalytic subunit beta 1)
- SAA1 (serum amyloid A1)
- SLC2A4 (solute carrier family 2 member 4)
